Organism: Mus musculus
Source: Rat Genome Database disease ontology annotations
Evidence codes: IAGP association of genotype and phenotype; ISO sequence orthology

Genes annotated directly (3):
- Il6st (interleukin 6 signal transducer): ISO from ClinVar PMID:25741868
- Stat3 (signal transducer and activator of transcription 3): IAGP from MouseDO; ISO from OMIM; ISO from ClinVar PMID:16199547; 1 more
- Zfp341 (zinc finger protein 341): ISO from ClinVar

Shown not to apply (1):
- Il4ra (interleukin 4 receptor, alpha): no association, ISO PMID:9537881

Disease: autosomal dominant hyper-IgE syndrome 1 with recurrent infections
A hyper IgE syndrome that has material basis in heterozygous mutation in the STAT3 gene on chromosome 17q21.
Identifier: DOID:3261
Synonyms: autosomal dominant HIES; Buckley syndrome; HIES1; hyper IgE recurrent infection syndrome 1; hyper-IgE recurrent infection syndrome 1, autosomal dominant; hyper-IgE recurrent infection syndrome, autosomal dominant
Parent terms: is a autosomal dominant disease; is a hyper IgE syndrome
